Structure: adult multiglomerular antennal lobe projection neuron L3 adPN
Species: Drosophila melanogaster
Database: Alliance of Genome Resources curated wild-type expression
Description: Multiglomerular adult antennal lobe projection neuron of the adPN lineage. This is the 19th cell type to be generated post-embryonically by neuroblast ALad1 (Yu et al., 2010). Its dendrites innervate glomeruli VL2p, VL2a and DL1.
Identifier: FBbt:00100372
Synonyms: poly[L3] adPN
Parent terms: is a adult multiglomerular antennal lobe projection neuron adPN

Genes expressed here (1):
- acj6 (abnormal chemosensory jump 6): (adult stage, in situ reporter) PMID:20808769
